# H3K4me1 osteoblast hg19

Organism: Homo sapiens
Source: Enrichr library ENCODE Histone Modifications 2015
Set type: genes marked by a histone modification in a cell type, from ChIP-seq
Resource: http://genome.ucsc.edu/ENCODE/downloads.html

Genes (2000):
SLC6A4, ZC4H2, LOC257358, DNAJC22, CHRNB1, USP40, PPIL6, FUCA2, TMEM216, P3H4, MDH1, LOC100507600, ZNF589, AASS, TRIM2, RASL11A, CSDC2, NOP2, SNCB, HPDL, LOC100129213, MICAL1, RNF224, SLC17A9, ZSCAN22,
LOC149086, SYNJ2BP-COX16, IFT46, ICAM2, C18orf54, CYB561, ZNF296, CDCA7, KIRREL2, DOHH, LARP6, MIR532, PMCH, COMMD4, HYAL3, SELL, CCDC134, MIR1245A, ATG16L2, S1PR5, EVL, KRT16, DBR1, BDKRB2, ITGAX,
TMEM277P, VWDE, ROS1, CCDC69, WDR17, GCFC2, ZNF670, SLC45A2, SV2B, DRD3, COL8A2, ASPN, FZD6, DDX1, DOP1B, UNC50, SLIT2-IT1, MIR4426, ZNF43, NEK5, ZNF430, ZIK1, ENPP4, ISLR2, FLRT3,
SLC4A11, PAQR4, NKAPP1, PDE8A, CHRNA1, CREB5, GPD1, HSD17B10, NAA50, ZNF738, BGLAP, EFCAB10, PROCA1, GPHN, ADAM32, MIS18BP1, MAD2L1, TIMM50, PTPA, MYO18B, FAT2, CKMT2, C12orf42, CCDC180, SNORA4,
TMEM154, SDC4P, LOC286467, F11R, IL36R, SMPDL3B, CNPY3, MIR505, TBX15, ACTL10, MIR128-1, MGST2, RTEL1-TNFRSF6B, MIR3143, ERBB3, ABCA2, MIR4434, PKIG, PSMD14, LIFR, ZFP2, RTL10, ECE2, HSPB6, MIA2,
TRIM21, ELOVL3, GIPC1, H4C12, PRELP, PRKCH, SNORA44, FBXO17, VEPH1, SIX3, ZNF704, BCO2, SCN3B, EFNA3, DYNLRB2, HAR1B, FAM161B, LOC284751, LRRC1, DCTPP1, NDC1, MAPK10, CAPZA1, ACY1, NCAPD3,
NPR3, RASGRP2, LOC646324, MASTL, ATG13, TRAF6, C3, EMB, A2M, NMRAL1, MBLAC1, HCST, MIR4784, NUP210L, TNFSF10, MIR545, DGKA, MIR4692, LTBP3, P2RY11, ALDOA, EBI3, UHMK1, LOC100499466, PLEK2,
RUBCNL, SCG3, CCDC9, HKDC1, IFI6, SEMA3E, PABPC1L, LMO1, ATF6B, NEUROG2, CDKN1C, RPL39L, MIR3622B, CPM, LINC02872, EDARADD, PNPLA2, MIR17, PPIG, FIS1, NLRP3, LURAP1L, ACOX2, DYNLT3, MIR4727,
LAGE3, PCBP1-AS1, RPL36A-HNRNPH2, LOC100506994, PTN, BAZ1A, ZNF212, C2orf15, POPDC1, PRELID2, NBL1, POSTN, AGT, PTGS1, PEX5L, RNLS, LOC285375, TFEB, HS1BP3, DGLUCY, TXNDC15, PRR29, CHMP4A, LHFPL1, MIR661,
TMEM102, MAGEE1, PARP12, CALB1, KRT19, NRROS, HVCN1, ASB16, MIR573, SNRNP70, SLC33A2, GRHL3, LINC00518, SNORD80, LINC02908, MIR4638, CENPS, MIR4483, EPGN, SPC25, ATF5, GLRA3, IFITM2, TNFRSF10D, RNASEH2A,
FLJ21408, ZSCAN29, MIR484, SLC27A2, PLEKHB2, MAP3K6, REXO2, GPR18, LOC338739, PCBD1, MIR7-1, TIMM10B, CST2, ZNF850, NOD2, DNAJC4, LOC645206, MIR4748, MMP7, CD40, LOC100507055, CALD1, FPR3, RHCG, PPA2,
POPDC1-AS1, DHDH, ATP6V0E1, RNF125, DNAJC16, DMC1, PPOX, RIC8A, E2F2, OMD, AWAT1, TAX1BP1, LINC00670, ITGB2, GNG4, RNF32, ZNF665, SPAG1, THBS3, TIAM2, SLC26A4, RTEL1, WDR97, NME5, HMHB1,
VPS26B, LOC151174, GPR37, SIAE, ZNF879, WSCD2, RAET1L, DTNA, CASP8, LINC02880, APOL6, COX7A2L, FKBP11, SCFD1, ARL14, VWA3A, LOC339524, MAP1LC3B2, C1QL4, ZNF713, TTC29, MRPL19, CYTH4, APOBEC3B, GPR68,
CCKBR, ITGA2, SNORD38A, RIBC2, SKOR1, CISD1, RAB3C, ZNF700, SHISAL2B, SNORD69, OGN, SLC30A5, CCR1, MIR4679-1, LOC100505702, TCF21, EFNA5, SBSN, LOC644145, PAIP1, RPS27A, IVD, ALKBH7, C1orf115, GHRL,
CDC14B, LOC100287177, LOC100271702, BANF2, VPS45, LOC401109, LOC643733, OXA1L, APOBEC3H, BFSP1, HAUS1, MAB21L1, ITPKB, SLC12A5, UBE2E1, VMP1, XPNPEP2, LOC339803, MIR4681, RRP9, ANGEL1, POLR1G, C10orf90, TM4SF19, TTF1,
CEP126, SERPINA1, HEATR3, LGI4, RNF138, LGALS17A, NRN1L, FMOD, ZNHIT1, NHLRC1, ARFIP2, LHFPL7, ICAM1, BBOX1, LRRC8E, MIR3714, EREG, SALL4, CSE1L, BSCL2, GPR82, NET1, RUNX3, DBIL5P, GRB7,
ARMH1, SNORD45B, CPN2, TNFRSF14, DLX3, EIF4E1B, ATP5MC2, ADGRE3, TNFRSF6B, PIGO, GABRR1, IRAG2, NEURL3, SPAG17, SLC61A1, DKK2, NACA, KLF9, CFI, ATP6V1D, RERG, MT1DP, CXXC1P1, CMAHP, UGT8,
MPZL3, ATP7B, FGL2, UBALD1, MIR3650, CFAP91, HDHD3, RBAK, CATSPERT, MAP10, DTD1, MEI1, H2BC9, SLC67A2, SLC39A11, PCDHGA12, NICOL1, TMEM143, PEX2, CMKLR2, PPIE, CHST4, TRAPPC8, IFT140, TNFSF9,
MIR3651, ZP3, APEX1, STAT5A, DMGDH, LOC100129316, FOXD2-AS1, GPX7, EPHA1, LMTK3, DYRK1B, SELENOH, SOX4, MYOM3, MIR298, ADH4, TRAF5, GPC2, PODNL1, DIRAS3, SENP8, FGD4, CXXC1, CFAP44, DHRS13,
CPS1, ADAMTS12, CTSV, SDF2, ZNF670-ZNF695, ANKRD31, CCDC106, LINC00862, CFAP65, UNC93B1, CHURC1, TRIM66, LIPH, LOC100507346, GSPT1, CR2, MAN2A2, RGS9, PLAAT4, FGF1, EIF2S1, ABLIM2, TMEM200A, SNORD102, POM121L2,
HCAR1, ZBTB47, PTPRZ1, MIR3687, LOC678655, PPAN-P2RY11, UNG, NXF1, LOC100505658, TBC1D12, PBXIP1, BBS4, DCPS, TMEM79, PARP6, SSMEM1, RASSF6, TYSND1, PLA2G4C, PPAN, MYADM, BRK1, ADGRV1, TBKBP1, FZD5,
PRDM6, LMNTD1, UNK, SNORD81, ABHD1, TINAGL1, DLG2, PKD1L1, DRC1, HTR2A, PTRH2, TRA2B, SNORD54, FUCA1, SNORD4B, IL12RB2, DMKN, MIR3680-1, CFAP126, CCL7, GABRB2, H4C8, RBL2, PPP1R13L, CASTOR1,
WLS, GDPD3, TRPM4, EYA4, ZNF530, B3GNT5, EXD1, KNSTRN, RFT1, TIGD6, ARHGAP19-SLIT1, PAAF1, KRTAP3-2, ARMCX3, LINC00313, SNORA84, PKP1, RAB3D, GUSB, MIR320C1, LOC340037, LOC100507582, PARP10, LINC00310, VAT1L,
BRICD5, EIF2B3, DMRTA2, FXYD5, NECAB1, LOC283856, HMOX2, ICAM4, LOC100129427, HAP1, TMEM71, H2BC7, HFM1, IL3RA, TESK1, CMYA5, PKN3, SNORD52, KCNS1, FGFR1, NTMT2, LOC645434, YTHDC1, PLCXD1, CRADD,
CHCHD10, MT1A, LOC643923, RABIF, OAS2, TSPAN33, RTN2, NXF3, TTLL11, AP1G2, RGN, TMEM232, WDPCP, SNORD29, OR2F2, MAMDC2, MMP3, PDCD2L, CHGB, LINC01816, NXPH4, PSORS1C2, FCRLA, HMGN3, RAPGEF2,
FGD3, BBX, CD320, UNC119B, LINC02694, KYNU, LOC100293516, AHCYL1, TMEM144, PLEKHG5, CARMIL1, LRRC47, SLC25A35, IZUMO1, COASY, MACROH2A2, NKD1, C1orf198, UQCRC2, GRIA2, LRRC23, ARSL, SLC25A20, SNORD57, NAGLU,
PAK6-AS1, MIR1276, MIR19A, TNFSF13B, EZH1, RAB11FIP3, ROPN1L, IKBKG, LDHD, SLC37A4, CIDEB, TMEM132A, PLS3, PIK3R2, NUDT17, HTR7, LOC400548, CDHR4, RBM5-AS1, FUZ, INSL4, TSPAN10, MOSPD2, MIR3646, LOC339529,
SLC41A3, COMMD7, MARCHF10, COX7A1, ZNF708, BPI, RAMP1, CRYGS, DNAJC12, RIOK3, PXDNL, TAC1, SNORD51, ATG5, H2AC25, GTSF1L, MYOZ1, SPATS2L, H3C6, CMTM1, GFOD2, METTL22, NAXD, BTBD8, LOC285548,
CCDC117, LOC100131733, RHOJ, LGALS8, OAZ3, RNASE10, LOC100506385, FAM3C, PI4KB, LRRIQ1, KRTAP4-12, LYNX1, MIR130A, KLHL35, PKIB, EXOSC9, KRTAP4-9, NUDT10, DUSP15, WFIKKN1, ITGB8, EFCAB13, C22orf31, PARD6B, MIR503HG,
PRDX1, TRMU, CTAGE1, MT1M, MIR4710, SYT1, SNORA14A, ZFYVE27, QPRT, SAMD9L, NOA1, CTSF, ERCC1, MUC13, CAVIN4, ISL2, HTR1B, TRIL, IFITM1, RAD18, FUT4, TNFRSF17, DEFB135, GNG8, ZNF660,
C1QTNF6, NUP133, BRINP2, AQP3, DNASE1L3, FRMPD1, COPG1, SLC2A11, PROS1, CCNK, SLC25A43, MAP7D3, LRGUK, RMRP, LOC100653515, HENMT1, WDR73, ELAPOR2, TMEM87A, TMEM145, CBLC, C18orf32, SMYD5, MIR4276, PLEKHA1,
H4C6, DPT, AGAP2-AS1, RILP, SYTL1, MIR425, RBM5, MAN1C1, GPR87, C10orf71, FAABTP, SMIM43, COA5, MIR548AD, SOWAHB, NDUFA8, RCC1L, ADCK1, PSG5, ARC, SNORD47, BICDL3P, TLR5, SLC31A1, COMMD5,
CSNK1D, CAPS2, PPID, NFU1, MIR18A, NWD1, MAGI2, NTRK2, CRACR2B, DNAI1, MIR4451, INPP5J, PHYHD1, LOC283299, SNORD17, PP12613, PIK3R4, MIR3676, LRRN4, FNDC7, RPS20, H2BC5, FAM184B, MFNG, ANKRD22,
LINC01530, IQCK, FGF14, SNHG20, GOLT1A, TNFAIP6, RNF13, TYW2, ABCG1, ATP6V1F, RPL36A, ZSCAN16, SLC6A20, CD200, GPAT3, GBP2, FAM13B, GCC1, DNALI1, KLC3, TTC19, EIF4EBP3, USP11, DNASE1L2, PTH2R,
CALB2, DTNBP1, GPR108, MARK1, MERTK, ULBP1, TNFSF11, SCD, VTRNA1-2, SNORD32A, ETS2, PCDH17, HOXD10, ZNF552, SNORA27, WDR36, CBX7, SCRT2, CMTM7, CENPM, ITPRIPL2, MR1, SLFN13, MIR550B1, LINC02897,
MIR3128, CXCR6, LOC284798, NME2, SND1-IT1, CADM1, C22orf15, CA5B, LDHC, HCRTR1, BBS1, SNORD114-17, KDM8, SMC1B, MIR195, LOC644961, MCAT, RNF216, SLC39A12, ANKRD18DP, GPR137C, EVI2B, LOC100506368, CASP10, LOC100128977,
CCDC198, ZMYM3, PCP4L1, SLC22A17, RBAK-RBAKDN, ZNF608, MGC15885, SEMA3C, NKAPL, SRP19, ARMCX1, TEX26, FAM162B, RNF180, ACRBP, PPP1R35, ERAP2, HSD17B6, HK2, PCSK4, COXFA4L2, OSGEP, CXCL1, MOGAT1, ATP2B1,
NLRP1, COCH, HSF2BP, ANKRD6, LOC728084, EFEMP2, LINC00954, PITPNM1, MT1F, DNAJC8, PTCH2, PLAUR, FBXO21, SPON2, GPC5, GTPBP8, COL7A1, ZSCAN21, TSPAN7, CYP2J2, LINC00482, EPOR, DNAH3, TXNDC2, ZNF883,
ACTMAP, BHLHE41, APP, TXNDC8, RNF128, JPH2, SLC9C1, TMEM67, STK3, HIGD2B, LOC284801, GAPVD1, FAM222B, ZNF503-AS1, TNFRSF8, CCDC181, MARK2P9, ISLR, PACC1, FGFR4, LITAF, GRN, LHPP, RNF145, IFNGR2,
BATF, LOC554223, RHOV, RAB19, SNORA70, CFAP92, AKR1B15, ZNF785, MBIP, CP, SLC16A12, CHRNB2, PSMB2, CASS4, SNORD77, KCND1, CIMAP1C, DYSF, COL25A1, MANSC1, ARHGAP19, GSDMC, PF4V1, RNF43, DOK4,
LOC653653, NDE1, CALCRL, PRRG2, C20orf141, VGLL2, TTLL9, ZNF778, DGAT2, MTARC1, LOC100130872, HACD4, ZNF106, SRSF8, ATP6V0E2, MNAT1, MMP15, KLRD1, SFT2D3, FAM151B, EGF, TBC1D15, UBA7, PLA1A, TMEM26,
RGS14, RHOT2, BCOR, VGLL4, CLEC2D, NUP42, BCL3, SNORD123, TSPAN11, GTF2F2, SBK3, MBLAC2, ZNF688, BTBD3, ALG3, PAFAH1B3, VSNL1, PLAAT5, AIRE, LRRTM3, NT5DC2, PMFBP1, AMBRA1, DDO, CFH,
LRFN3, C2CD4B, GORASP2, SUPT6H, ARHGEF26, TMEM140, SZRD1, KLC2, WHAMM, SERHL2, TMEM86A, MIR2117, ZNF502, DOCK2, NAA80, NR1H3, PPM1N, COQ10A, CILP, GLRX2, H2BC3, NRG2, CPA1, POU2AF3, SNORA16B,
GATM, ZFTRAF1, FER1L5, C3AR1, LINC00173, ZFP90, LYPD6B, MED31, F2RL3, IBSP, SYT12, NSUN5, SNORA80B, STRBP, BIK, G0S2, FAM107A, EBF2, SLCO1C1, STPG2, FGF20, RFPL2, ST7L, NAALAD2, TLE2,
VASH2, SLEAR, ANKRD63, MIR4795, SLC46A2, MIR4783, LRRC73, MIR4530, GCNT1, PERP, SETD1A, TM2D1, TENM2, PSTK, ZNF585B, ETS1, TCTN2, TTC27, KIAA0319, LOC100507173, STEAP1B, FLII, TRAPPC3L, DNAH14, MIR3935,
LOC100506462, IGFL4, SPATA17, SPOUT1, NEURL2, IL31RA, PACRG, ME1, ATP5F1A, FKBP14, DDX28, UQCC1, PIANP, CCDC126, SNORD61, HMBS, EEF1AKMT3, RBM47, GUSBP11, ARFGAP3, MATCAP1, CCDC107, TBL1X, MIR9-1, SLC39A10,
TMCO4, POMGNT2, ABCA13, CDAN1, TFPI2, CLDN11, TOMM34, RCAN2, SPAG4, GSDMD, ABCG2, IER3, PSMC2, GRID2, FLT1, ZNF518A, S100B, SIRAL2, SNORA71D, APLN, UPK3A, IDS, MMP10, LOC100505633, KSR1,
PLLP, TOP3B, GNAL, ZNF236, ASB2, IFT56, PFN1, CRLF2, IPO5, CCNJL, FRMD8, TMEM242, CMTM3, LPIN2, MIR146B, MIR32, MKLN1, SCAND1, LGR5, ITGA4, NBPF10, SETBP1, PPM1J, SH3BGR, ITPR1,
GSTM3, LOC100507501, MAP2K6, CRIP3, PLEKHG4, SNORA62, CPZ, SHISA4, ALPK2, LOC286190, PRECSIT, CBLN3, IL12A, CLN3, TNPO2, PHF8, CFAP161, CARD6, LOC100129046, NRADDP, MISO1, UBE2H, NPL, TMEM68, SPRED3,
FGFBP3, LOC100505894, TCEAL5, SCRN2, NT5C3B, CDC50B, MIR3926-1, SGK1, LOC100287559, ZNF431, CNN2, ZNF653, AGR2, ZSWIM2, KHK, MIR4647, CORO7-PAM16, MINAR1, TTLL13, GPR158, MMP1, LOC100130557, PLEKHN1, TMOD1, C8G,
BCL2A1, PCDHGB3, PLOD3, DAPK1, TSNAXIP1, RNF32-DT, GDAP1, RPTN, KBTBD8, BORCS7, SAC3D1, THY1, TNK1, CHST6, DUSP26, WFDC10A, GALC, MLC1, GRIA1, ZNF69, MAK, PTGR1, SNORD44, NOL7, ACOT1,
LIN37, MIR3912, SETMAR, PCDHGB7, ZNF114, ZNF468, MFAP4, NMU, ZNF766, CLEC2B, ZG16B, ATP8B4, LTB4R, CLGN, LOC645166, DHX40, RPL19P12, LYL1, ZNF358, LIN7A, LINC00471, C1QTNF2, RSPH1, KAT2A, GEMIN8,
KIF3A, SLC7A11, ASAP1, STK32A, CHST13, C4orf51, TRIM69, C3orf70, POLR3G, KCNJ5-AS1, GALM, CCNA1, TMEM168, THSD7A, C2CD4A, AGBL2, MID1, PER3, MIDEAS, MIR23A, H3C8, EXD2, SMPDL3A, FANCL, FCGRT,
ISG20, MIR4491, SUGT1P3, OTULINL, TUBG2, MLST8, UFSP1, EPHX4, LOC100505876, GPR84, MIR1245B, SNORA21, NDUFA12, LOC100129794, MIR1537, CCDC39, LCAT, TBC1D22A, KANSL3, EPHA4, DNAH10, LGALS3BP, TRIM46, HOXD9, SF3B4,
EPB41L4A-AS1, CHURC1-FNTB, MIR618, MIR199B, MIR4678, LOC100271722, SPAG8, GJB3, BLVRB, GLDN, INAVA, TTC39C, CD4, AKR1C3, DNAH6, AIM2, MSC, LOC284276, NSUN4, NRG4, PPM1E, PDIA3P1, MINPP1, ZNRF2, MRS2,
ZNF823, PPP2CB, PALM2AKAP2, CASP7, CDKL1, GAD1, LINC02875, PSMD3, LOC729970, RAB11FIP1, OSBPL7, MIR503, GCNT3, OTUB1, FAM131A, PIERCE1, ZNF525, TGS1, PIR, SNORA74B, MIR4295, PCDHGA1, OTUD3, MRPS15, RAB39A,
GABRA4, PHC1, MIR374A, IRGQ, SCCPDH, LSM12, CCKAR, NECTIN3-AS1, NDUFS5, COL4A3, PIGY, MLLT11, TGIF2-RAB5IF, TM4SF19-DYNLT2B, TMEM221, CCDC28B, SCIN, LOC100506688, LAMC3, DACH1, PARP11, STARD3, CUEDC1, SMIM7, GDPD1,
KATNA1, LIPG, FSBP, SNORD27, LOC644554, ELN, TSACC, MLH3, ENGASE, JCAD, ADGRE5, ZKSCAN1, ZBTB48, MYCT1, CAVIN2, EVA1B, MIR4653, BCL10, EPHB1, SLC7A7, SNORA67, LOC386758, ZNF501, AP3S2, ADCY3,
DPY19L2P3, KIT, ANKRD24, FAIM2, CLLU1, SSR1, RAB6B, PPT1, HOXC11, GJC1, RUFY4, ARL9, NDUFA11, C5orf46, FAM221A, MIAT, DBP, SLC38A4, NUP205, UBA6, SLC25A42, TMEM51, TRIM14, MIR4669, ZXDA,
FAM241A, SERPINB2, MELTF, NPM2, LOC440700, GPR34, DHCR7, SERPINB9P1, GPR20, SECISBP2L, ACD, CCDC186, DLAT, TMT1B, LOC285740, MIR379, ZNF132, CYBRD1, TEF, CPLANE2, LOC100507392, COPS6, ALOX5AP, CTSLP8, ZNF628,
LOC286189, PRSS35, GFRA3, PIGK, ITIH3, EID2B, KCNMB2, ZBTB8A, JAK3, ALDH3A2, HERC6, NXPE2, HTATIP2, SNORD4A, GNAI3, CSPG4, TXK, BANK1, DISP2, NIPSNAP3A, COL16A1, GPR83, SVBP, CD80, RPS28,
MORN5, NDUFAF3, PRORP, KRT222, OSGIN2, CTXN2, LOC100130581, MIR424, CH25H, SNAPIN, IFRD1, ACO2, SNAPC5, HMGA1P7, PNKP, MED19, ELAVL2, BRF1, COL14A1, SACS, PANK4, FUT2BP, FAM47E-STBD1, STX8, PIGL,
BID, TEX9, ETNPPL, UBE2Q2, HBD, TSSK6, VAMP2, LINC00324, PABIR3, MIR30D, CCDC50, LOC644714, ZNF548, LRFN5, ADAP2, CTNNA3, CFAP276, BRWD1-AS1, GGT1, SPATA6L, TUSC1, TSLP, SNORD100, SFTPB, CPT2,
IKBKE, CPE, TEK, FBXO43, HOGA1, CCNC, MIEF2, NEK3, UBL7, HMGCLL1, LOC100507140, TMEM156, PSMB8, LINC02716, IL32, PRDM1, IRAK2, TNFSF18, ATOH7, BCL6B, LOC728724, POLE2, MIR3152, TREM1, PSMD8,
C22orf39, INPP1, SYCE2, KIAA1755, LIMK2, DEPDC5, LOC100507066, LAMC2, LOC653513, ABHD14B, CORO7, SLC45A4, BCO1, ANGPT4, SLAMF9, SEC14L2, MC4R, BCL2L12, RSPH14, CPNE4, ZNF833P, KDM3A, BST1, CXCL5, HHAT,
OXCT1, CEMP1, HOPX, TSPO, PRPSAP2, LOC148709, ATP5MK, ZNF75A, MEGF10, GAL3ST4, ARHGEF6, DYNC1I2, C8orf48, PRDX5, ZNF280A, NAV2-AS4, NECAP2, LOC100129361, C1S, LOC100505478, MIR302C, PRRC1, MGC14436, APOC3, MIR3648-1,
GOT1L1, PLCE1, STXBP6, PGAP4, INHA, CDCP2, KIAA2013, MIR9-2, SCRN1, NUP43, TTC22, RDH13, PDZD9, C17orf107, DLK2, CSNK1E, C2orf42, BORCS7-ASMT, NPR1, SERPINA5, BTN2A1, CD300LG, CCDC81, NCKAP5, COL4A4,
ZNF606, BEX3, CFAP73, CCDC146, MIR4799, LOC653160, CFAP144, CFAP77, C2CD4D, LOC285965, MALL, NONO, KLHL41, LOC100128252, PRPF19, BEST1, BAK1, RP9P, GSDME, ILDR2, TMEM106C, SHFL, LAD1, LINC00339, C17orf100,
TUBB3, CHMP4C, IGFBP6, FAM124B, CFAP119, KLHL27, CATSPERD, VPS33B, EFCAB12, SNORD38B, SNUPN, MGC72080, KTI12, TGM2, LTC4S, SEMA5B, NMB, ZNF473, XKRX, DUSP11, MIR301A, MAP7, IKZF3, SELENOP, DNAH12,
MEN1, RAVER1, MST1, SLC68A1, IMMT, IGSF9, MCC, SERPINA6, DNM1L, PLXNB1, PEAK3, RNASEL, RRP12, PGAM2, ODF2, PBX4, FAAP24, SCARNA20, RIPPLY2, FAXDC2, MORC2, MIR302B, NIPSNAP1, RGS18, STK32B,
CYTH3, ZNF652, TRIM9, GGA1, SET, MIEF1, COXFA4L3, S100A12, ACBD6, C20orf96, SPP1, LOC100270804, VSIG2, HIKESHI, TRO, SNORD65, DACT3, ZNF233, APBA3, CPD, PGPEP1, CTPS1, MON1A, DAGLB, SGIP1,
LOC100507064, BLCAP, PCTP, REPS1, IL12RB1, LOC100506540, LAMB2, MIR4284, PRSS3, KIZ, LOC100506895, CNGA3, P2RY12, DUSP19, SUMF1, LOC728739, HES1, SNX16, TAS1R1, NUP214, IL7, MIR3926-2, MAD2L1BP, MIR580, RDH12,
DAW1, LINC00619, EDC4, SULT1C4, SLC25A15, ABL1, NT5C1A, ADRA2A, LINC00652, TMEM74, SARM1, PTPN4, NPPC, C12orf57, CPT1B, LOC283194, TPBG, STBD1, HPGD, ETHE1, UCK1, AP1S2, COL21A1, C17orf67, SCARNA16,
CDKL2, LOC643387, AKR1A1, LYPD1, ZBTB8B, LYPD6, CNTD1, C9orf50, PCYOX1L, ISG15, TIGD7, PKD2L2, DDX39B, KIF23, SNORD42A, ANXA2R, IL7R, RFC1, PA2G4P4, ATP6V0D2, APOC1P1, MIR3622A, MAP4, HSD17B4, NDUFA7,
SPTSSB, CEP135, RPA3, LMBRD1, PSEN2, SPAG5-AS1, MRPL48, TMEM51-AS1, GSR, SSR2, SCP2, CFAP141, CCNP, IL13RA2, DNAJC15, MLLT10P1, RAB13, LRCH3, NUDT16L2P, CFAP221, FBXO47, CHAD, SLC26A6, INE1, SNORD114-7,
LOC100507034, MIR4779, TOB1, ITGB1BP2, EHHADH, NDUFB7, CX3CL1, ARL6IP1, LYPD5, CDK20, LINC00336, SYNGR4, LOC375196, CSTA, C1QTNF3, TFEC, ADGB, HDAC11, LOC100126784, CYP27A1, FGFBP2, ZNF268, MGC27382, TRANK1, SYNJ2BP,
NBR1, MIR1539, ZFHX2, GINS3, FHL1, GPATCH1, FXN, PKHD1L1, PHKG1, QTRT1, NRAD1, KCNN4, RCCD1, MIR4676, PCBP1, ASCC1, LOC100131347, TENT5C, FERMT1, LOC145663, TSPAN19, TAF15, C10orf95, CCDC160, INPP5E,
BATF2, LOC440356, APOD, SEC14L1, ATP5MC3, RASL11B, MIR4536-1, SARS1, ZNF488, ODF1, GBGT1, HLCS, SLC25A23, SNORD114-15, PAN2, UBE2L6, SERPINA12, TMEM108, AMER2, CLIP2, RHBDD1, CIMIP5, NLGN1, SNAP23, HARBI1,
MIR188, ALDH3A1, CENPS-CORT, TWF2, TMEM222, LOC100506939, HPCAL4, LINC01587, LENEP, LOC100289509, CDC42SE1, LOC646626, OSBPL9, SLC25A26, EXOC6B, MRAP2, LOC100507577, PPP1R9A, KCNH4, TBCB, SLC9B2, PNPLA7, STAT6, DIS3L, THSD1,
MIR4789, LOC100128682, PLP2, FAM186A, SLC6A13, ZBTB14, SNORA41, MARK4, RBM6, MIR591, SLFN12, SLC7A8, MOV10, ZNF454, LOC100128054, RXFP3, MX1, LDB3, LUC7L, OTX1, ERG, PTTG1, MED24, RPH3AL, PYGO1
